Organism: Macaca mulatta
Source: Gene Ontology annotations
Aspect: biological process
Evidence codes: IEA electronic annotation

Genes annotated directly: involved in, IEA (4):
NRG1 ERBB4 BTC EREG

GO term: ERBB4-ERBB4 signaling pathway
The series of molecular signals initiated by binding of a ligand to the tyrosine kinase receptor ERBB4, followed by ligand-induced homodimerization of ERBB4 and transmission of the signal into the cell by the homodimeric ERBB4 complex. The pathway ends with regulation of a downstream cellular process, e.g. transcription.
Identifier: GO:0038138
Synonyms: ERBB4 homodimeric signaling pathway; ERBB4-ERBB4 signalling pathway; HER4-HER4 signaling pathway
Parent terms: is a ERBB4 signaling pathway
